MP_ABNORMAL_JOINT_PHYSIOLOGY
Mus musculus, MSigDB 2026.2.Mm, Mammalian Phenotype Ontology

any functional anomaly of any moveable articulation point of two or more bones

Exact source: MP:0031169

Members (143):
Fcgr4, Col9a1, Dgkz, Zfp36, Ighm, Tmem178, Il27ra, Col11a1, Cd44, Il6, Cd69, Adamts5, Tnfsf10, Rasgrp4, Zap70, Cfb, Plod2, Edil3, Il6st, Cd274, Tnfsf13, Alox5ap, Fcgr2b, Flnb, Sharpin,
Wipf1, Ltb4r2, Bmx, Adam8, Tpsb2, Pik3cg, Mmp2, Ctla4, Plcg2, Sh3bp2, Pglyrp2, Cd276, Tyrobp, Pla1a, Mmp14, Fpr2, Pecam1, Smad3, Hspg2, Nfkbib, Ctss, Lpin1, Tyk2, C1qtnf3, Mir140,
Ptgs2, Cd1d1, Neil1, Adgrg6, Col1a1, Acan, Cd200, Atp7a, Csgalnact1, Meox2, Cdkn1a, Slc27a4, Papss2, Fas, Ltb4r1, Nod2, Il1rn, Selp, Mmp9, Ffar2, Tia1, Fcgr3, Cytl1, Il1r2, Epyc,
Ank, Pparg, Nlrp3, Comp, C1qtnf6, Fcgr1, Aif1, Mmp3, Syvn1, Pdcd1, Lama2, Kit, Dusp2, Irf1, F2, Sod3, Lta, Tarm1, Tacr1, Tnf, Gpsm3, Pik3cd, F2rl1, Lgals9, Col2a1,
Plau, Socs3, Ptgs1, Ids, Cfp, Myd88, Matn3, Ccn3, Ltbp3, Lrp3, Errfi1, Panx3, Mmd, Clec4a2, Fgr, Ksr1, Ptger4, Cd59a, Tlr4, Plat, Il1r1, Clec5a, Hyal1, Tnfaip3, Gulo,
Ash1l, Fga, Chsy1, Ifngr1, Dusp1, Nid2, Mefv, Tnfsf15, Ndst2, C3, Enpp1, Fmod, Cxcr2, Pglyrp1, Acvr1, Bgn, Nudt7, Ptpn6
